GOBP_REGULATION_OF_TRANSCRIPTION_OF_NUCLEOLAR_LARGE_RRNA_BY_RNA_POLYMERASE_I
Homo sapiens, MSigDB 2026.2.Hs, GO biological process

regulation of transcription of nucleolar large rRNA by RNA polymerase I

Exact source: GO:1901836

Members (15):
MACROH2A2, SMARCA4, SIRT7, DDX11, CREBBP, NOL11, MACROH2A1, MTOR, SMARCB1, IPPK, PWP1, NOP53, NUCLEOLIN, PIH1D1, MARS1
